Organism: Homo sapiens
Source: miEAA, NPInter mature

microRNAs (68):
hsa-miR-7-1-3p hsa-miR-361-3p hsa-miR-138-2-3p hsa-miR-10b-3p hsa-miR-582-3p hsa-miR-618 hsa-miR-520d-3p hsa-miR-501-3p hsa-miR-4273 hsa-miR-26b-3p hsa-miR-888-3p hsa-miR-130b-3p hsa-miR-202-3p hsa-miR-92a-1-5p hsa-miR-3143 hsa-miR-148a-3p hsa-miR-128-3p hsa-miR-27b-3p hsa-miR-500b-5p hsa-miR-586 hsa-miR-598-3p hsa-miR-182-3p hsa-miR-205-5p hsa-miR-23b-3p hsa-miR-493-3p
hsa-miR-205-3p hsa-miR-302c-3p hsa-miR-374a-3p hsa-miR-4307 hsa-miR-302b-3p hsa-miR-670-5p hsa-miR-362-3p hsa-miR-410-3p hsa-miR-145-3p hsa-miR-4320 hsa-miR-4289 hsa-miR-425-3p hsa-miR-133a-3p hsa-miR-568 hsa-miR-1279 hsa-miR-23a-3p hsa-miR-25-3p hsa-miR-23c hsa-miR-524-3p hsa-miR-22-3p hsa-miR-376a-5p hsa-miR-133b hsa-miR-605-5p hsa-miR-130a-3p hsa-miR-7-2-3p
hsa-miR-1283 hsa-miR-4272 hsa-miR-500a-3p hsa-miR-2117 hsa-miR-942-5p hsa-miR-3168 hsa-miR-302d-3p hsa-miR-29b-2-5p hsa-miR-493-5p hsa-miR-1206 hsa-miR-567 hsa-miR-27a-3p hsa-miR-489-3p hsa-miR-29a-5p hsa-miR-760 hsa-miR-32-3p hsa-miR-508-3p hsa-miR-938

microRNA set: NCOA6
